Relations of Homo sapiens CRACDL in MSigDB transcription factor motif sets, through Pathway Commons

CRACDL has its expression controlled by BACH2; CEBPG; JUN; MEF2A; TCF3.